response to nitrosative stress (GO:0051409)
Mus musculus, miEAA, GO Annotations indirect mature

microRNAs (1):
- mmu-miR-301b-3p
